termination of RNA polymerase III transcription
Canis lupus familiaris, Gene Ontology annotations

A transcription termination process that completes the production of a primary RNA polymerase II transcript. RNA polymerase III has an intrinsic ability to terminate transcription upon incorporation of at least 4 contiguous U residues.

Identifier: GO:0006386
Synonyms: RNA polymerase III transcription termination; transcription termination from Pol III promoter; transcription termination from RNA polymerase III promoter
Parent terms: is a DNA-templated transcription termination; part of transcription by RNA polymerase III
Aspect: biological process
Evidence codes: IBA biological aspect of ancestor; IEA electronic annotation

Genes annotated directly (1):
- POLR3K (RNA polymerase III subunit K): involved in, IBA; IEA

Genes annotated directly: involved in, IEA (10):
- POLR1C (RNA polymerase I and III subunit C)
- POLR2E (RNA polymerase II, I and III subunit E)
- POLR2H (RNA polymerase II, I and III subunit H)
- POLR2L (RNA polymerase II, I and III subunit L)
- POLR3A (RNA polymerase III subunit A)
- POLR3B (RNA polymerase III subunit B)
- POLR3C (RNA polymerase III subunit C)
- POLR3D (RNA polymerase III subunit D)
- POLR3E (RNA polymerase III subunit E)
- POLR3F (RNA polymerase III subunit F)
